# Accessory rib

Organism: Homo sapiens
Source: DisGeNET, all sources
Class: Congenital Abnormality

Score 0.1 to 0.3 (12):
- ACTB (actin beta)
- ANK1 (ankyrin 1)
- SIX6 (SIX homeobox 6)
- PAX3 (paired box 3)
- PTCH1 (patched 1)
- SOX2 (SRY-box transcription factor 2)
- TBX6 (T-box transcription factor 6)
- ZBTB16 (zinc finger and BTB domain containing 16)
- IKBKG (inhibitor of nuclear factor kappa B kinase regulatory subunit gamma)
- PTCH2 (patched 2)
- NIPBL (NIPBL cohesin loading factor)
- SUFU (SUFU negative regulator of hedgehog signaling)

UMLS: C0345397
